Pompe disease, late-onset
Rattus norvegicus, Rat Genome Database disease ontology annotations

A late-onset glycogen storage disease II (GSD2L) caused by homozygous or compound heterozygous mutation in the GAA gene, which encodes acid alpha-1,4-glucosidase, also known as acid maltase, on chromosome 17q25.

Identifier: DOID:9009378
Synonyms: ACID ALPHA-GLUCOSIDASE DEFICIENCY, LATE-ONSET; ACID MALTASE DEFICIENCY, LATE-ONSET; AMD, LATE-ONSET; GAA DEFICIENCY, LATE-ONSET; GLYCOGEN STORAGE DISEASE DUE TO ACID MALTASE DEFICIENCY, LATE-ONSET; glycogen storage disease II, late-onset
Parent terms: is a glycogen storage disease II
Evidence codes: ISO sequence orthology

Genes annotated directly (1):
- Gaa (alpha glucosidase): ISO from OMIM; ISO from ClinVar PMID:10737124
